Curated Gene Ontology annotations of one organism
Evidence codes: ISS sequence or structural similarity

mitochondrial inner membrane (cellular component, GO:0005743)
- MT-CYB (Cytochrome b): located in, ISS

Organism: Bothrops bilineatus
